# myotube cell development

Organism: Homo sapiens
Source: Harmonizome dataset GO Biological Process Annotations 2023
Set type: biological process
Association: gene-biological process associations from curated gene annotations
Measurement: association by literature curation

The process aimed at the progression of a myotube cell over time, from initial commitment of the cell to a specific fate, to the fully functional differentiated cell. Myotubes are multinucleated cells that are formed when proliferating myoblasts exit the cell cycle, differentiate and fuse. (Gene Ontology, GO_0014904)

Genes (15):
ACTA1 ANHX CAV2 IGF1 KLHL40 LMOD3 MYOD1 MYORG PPP3CA PPP3CB RYR1 SELENON SIX1 SKI TMEM182

Link: http://amigo.geneontology.org/amigo/term/GO_0014904
